# post-embryonic forelimb morphogenesis

Organism: Homo sapiens
Source: Gene Ontology annotations
Aspect: biological process
Evidence codes: IEA electronic annotation

The process, occurring after embryonic development, by which the anatomical structures of the forelimb are generated and organized. The forelimbs are the front limbs of an organism.

Genes annotated directly (1):
- VPS54 (VPS54 subunit of GARP complex): involved in, IEA

Identifier: GO:0035128
Parent terms: is a post-embryonic limb morphogenesis; is a forelimb morphogenesis
